# negative regulation of proteolysis

Organism: Canis lupus familiaris
Source: Gene Ontology annotations
Aspect: biological process
Evidence codes: IBA biological aspect of ancestor; IEA electronic annotation

Any process that stops, prevents, or reduces the frequency, rate or extent of the hydrolysis of a peptide bond or bonds within a protein.

Genes annotated directly (3):
- SPINK14 (serine peptidase inhibitor Kazal type 14 (putative)): involved in, IBA
- SPINK7 (serine peptidase inhibitor Kazal type 7): involved in, IBA
- SPINK9: involved in, IBA

Genes annotated directly: involved in, IEA (11):
- BAG6 (BAG cochaperone 6)
- SERPINE1 (serpin family E member 1)
- CSTA (cystatin A)
- LOC119878767 (glia-derived nexin)
- KNG1 (kininogen 1)
- VTN (vitronectin)
- HDAC6 (histone deacetylase 6)
- TM4SF20 (transmembrane 4 L six family member 20)
- CDK5 (cyclin dependent kinase 5)
- F2 (coagulation factor II, thrombin)
- CSTB (cystatin B)

Further genes annotated to more specific terms (13):
TMEM98, IL10, SERPINF2, LRRK2, ACP4, TIMP2, LOC102154527, THBS1, TIMP1, GAS1, TIMP4, TIMP3, PTPN3

Identifier: GO:0045861
Synonyms: down regulation of proteolysis; down-regulation of proteolysis; downregulation of proteolysis; negative regulation of peptidolysis
Parent terms: is a regulation of proteolysis; is a negative regulation of protein metabolic process
Regulates: negatively regulates proteolysis
Child terms with annotated genes: negative regulation of peptidase activity (1); negative regulation of protein processing (8); negative regulation of membrane protein ectodomain proteolysis (7)
